Organism: Homo sapiens
Source: ChEA3 tissue library, retina
Content: genes co-expressed with the factor in samples of this tissue

Co-expressed genes (300):
H2BC17, H2AC17, H4C11, RP1-34B20.21, H2BC5, H2BC7, H2AC13, H2BC15, H2BC4, H2AC6, H2BC13, H2AC7, H4C14, H3C10, H3C2, H4C8, H2AC20, H2BC12, H2AC4, NUP155, H4C9, H3C4, H2AC15, RBM15, H2AC11,
H3C1, H4C15, H4C1, SACK1A, H2AC12, H2BC9, H3C15, H3C14, H3C8, H1-4, H2AC21, H3C7, PPEF2, MRPS30, H2BC10, MCM2, H3C13, PTCH2, H2AC19, NBPF20, H4C4, WDR74, CARMIL1, LY6K, CD70,
H2BC18, DNMT3L, H2AC14, RP11-155N3.4, RNY4P13, H4C3, CEP72, URB2, HOXC10, RPL18P13, MNX1, CTD-2138O14.1, UCK2, H2BC12L, RP11-144G6.13, SMYD3, H4C2, HOXC9, H4C5, TYRO3P, H2BC21, RP11-82O19.2, AC005086.3, H2BC8, SH3GL1P2,
CTB-159G17.4, PLLP, MCM3, C19orf33, NOTUM, FAF1, EXOSC2, HOXC13, PZP, FGL1, OTULIN, CITED4, HPDL, EVPLL, H2AC8, NRSN1, GPC5, PRKDC, RP11-470B22.1, ICE1, ORC1, ECEL1P3, RP11-967K21.2, SAMD11P1, AARS2,
RFC2, TRAF2, SNX18P2, H2BC20P, MRPL37P1, TNFSF9, IGFL1P1, H4C16, CTD-2522E6.4, NUP210, RP1-85D24.1, HOXA10, RP11-145E5.5, RP11-556O9.4, CTD-2165H16.3, ROBO1, ART1, ANXA2R, TLX3, RP11-589M2.1, NTN3, AC087762.1, CTC-479C5.11, GAPDHP51, PRTN3,
MISP, MRPS35P3, METTL21AP1, RP11-736N17.9, RYKP1, RP11-535E8.2, TPT1P12, CDT1, AKAP8P1, PRR23A, CDKAL1, BRD9, HOXC5, EPGN, RAP2CP1, HOXA10-HOXA9, BRIX1, ALPP, RP11-763B22.3, RP11-162A12.3, AHCTF1, RP11-343C2.10, OTULINL, MAGEB6, EIF1P4,
AC004980.7, GJA6P, CTC-295J13.3, C11orf86, ALPI, OSBPL5, PSCA, H1-2, PAGE1, CT83, CAPG, TMEM184A, HTATIP2, MSLNL, HOXA13, HOXA11, CTD-2262B20.1, WDR76, RP3-406C18.1, RRM1, SFTPA1, MAGEB2, MFSD1P1, MAGEA3, RP11-599B13.9,
TFRC, PRSS21, EXO1, PKP3, NSUN2, NCAPD3, S100P, ALPG, HOXC11, RP11-810P12.1, WDR70, FOXN1, GJB3, SFTPA2, SPINK6, NUP98, RECQL4, RAD1, ABCF1, PCSK9, BARHL1, RPS24P17, RNF223, SLC12A3, TBC1D29P,
P2RX5, SSU72P6, AC092570.1, MAGEA6, FEN1, CPS1, DUSP9, FLAD1, HOXA6, RP11-20L24.1, RP11-471M2.4, MTND3P1, MFSD12, TEKTIP1, PSMG4, ZFHX3, PNKDP1, ABCC2, ZBTB35, HELLS, IMPA2, ZNF8-ERVK3-1, PGAM5, DNAJC21, FGFR4,
TOP3A, RP11-164H5.1, RPL31P58, POU2AF2, RP1-169K13.3, ZNRF2, RP11-748H22.1, E2F2, RP11-712L6.8, IGHV1OR15-4, RP11-361C13.1, AIMP1P1, H1-12P, NPR1, H2BC26, AC016142.1, AC104981.1, AL133335.1, GDA, AC016577.1, EBP, RP11-538P18.1, HSPA1B, VDAC1P11, RP11-697H9.5,
NPNT, FIGNL1, INTS7, CCN5, DNM1P47, BST2, RP11-775A1.2, PPP1R15B, AC108059.4, AKAP13, RP11-313M3.1, ZNF451, MDN1, DARS2, GMNN, ACP4, NDUFA3P2, PDCD6, WRNIP1, RPL19P14, FBXL22, AC007326.1, RP11-214J9.1, SLC25A24P1, PRIM2,
DTL, GLP2R, RPS16P5, PRR13P1, BLTP3A, PKN3, H1-1, RP11-713H12.2, TCOF1, BOP1, RP11-762N20.1, PTGES, CCHCR1, DDIT4, MAGEA9, ASS1P1, ENPP7, RP11-700F16.2, CTD-2116N17.1, AC012314.19, GAL, TSR1, CTD-2566J3.2, PSMD10P1, ANXA8

Transcription factor: ZNF354B (zinc finger protein 354B)
